Disease: Siderosis
Species: Homo sapiens
Database: DisGeNET, all sources
UMLS: C0037061
Class: Disease or Syndrome

Score below 0.1, mostly text-mined (23):
- HFE (homeostatic iron regulator)
- APOE (apolipoprotein E)
- CSF2 (colony stimulating factor 2)
- GPT (glutamic--pyruvic transaminase)
- LAMC2 (laminin subunit gamma 2)
- TTR (transthyretin)
- ALB (albumin)
- GABPA (GA binding protein transcription factor subunit alpha)
- GAD1 (glutamate decarboxylase 1)
- GFAP (glial fibrillary acidic protein)
- HMOX1 (heme oxygenase 1)
- INS (insulin)
- NFE2L2 (NFE2 like bZIP transcription factor 2)
- PITX3 (paired like homeodomain 3)
- SNCA (synuclein alpha)
- TFRC (transferrin receptor)
- TNF (tumor necrosis factor)
- UGT1A (UDP glucuronosyltransferase family 1 member A complex locus)
- CRLF1 (cytokine receptor like factor 1)
- MDFIC (MyoD family inhibitor domain containing)
- SLC40A1 (solute carrier family 40 member 1)
- HAMP (hepcidin antimicrobial peptide)
- MIR210 (microRNA 210)
